Organism: Mus musculus
Source: Enrichr library MGI Mammalian Phenotype 2017
Set type: genes associated with a phenotype

Genes (19):
- Hspg2 (perlecan (heparan sulfate proteoglycan 2))
- Hdac2 (histone deacetylase 2)
- Rb1cc1 (RB1-inducible coiled-coil 1)
- Tll1 (tolloid-like)
- Jarid2 (jumonji and AT-rich interaction domain containing 2)
- Evl (Ena-vasodilator stimulated phosphoprotein)
- Qrich1 (glutamine-rich 1)
- Myh10 (myosin, heavy polypeptide 10, non-muscle)
- Tbx18 (T-box18)
- Nfat5 (nuclear factor of activated T cells 5)
- Lrp2 (low density lipoprotein receptor-related protein 2)
- Calcrl (calcitonin receptor-like)
- Bmpr2 (bone morphogenetic protein receptor type 2)
- Abl1 (Abl proto-oncogene 1, non-receptor tyrosine kinase)
- Gata4 (GATA binding protein 4)
- Mapk7 (mitogen-activated protein kinase 7)
- Rbp4 (retinol binding protein 4, plasma)
- Nipbl (NIPBL cohesin loading factor)
- Pdpn (podoplanin)

Gene list: MP:0004056 abnormal myocardium compact layer morphology
